# NUDIX hydrolase

Organism: Homo sapiens
Source: Enrichr library Pfam InterPro Domains
Set type: genes whose proteins contain a domain or belong to a family
Resource: ftp://ftp.ebi.ac.uk/pub/databases/interpro/

Genes (23):
- NUDT18 (nudix hydrolase 18)
- NUDT1 (nudix hydrolase 1)
- NUDT15 (nudix hydrolase 15)
- NUDT12 (nudix hydrolase 12)
- NUDT9 (nudix hydrolase 9)
- NUDT6 (nudix hydrolase 6)
- NUDT13 (nudix hydrolase 13)
- NUDT19 (nudix hydrolase 19)
- NUDT21 (nudix hydrolase 21)
- DCP2 (decapping mRNA 2)
- NUDT7 (nudix hydrolase 7)
- NUDT5 (nudix hydrolase 5)
- NUDT16 (nudix hydrolase 16)
- NUDT4 (nudix hydrolase 4)
- MUTYH (mutY DNA glycosylase)
- NUDT8 (nudix hydrolase 8)
- NUDT10 (nudix hydrolase 10)
- NUDT3 (nudix hydrolase 3)
- IPR000086
- NUDT11 (nudix hydrolase 11)
- IDI2 (isopentenyl-diphosphate delta isomerase 2)
- NUDT14 (nudix hydrolase 14)
- NUDT2 (nudix hydrolase 2)
